# XL 999

Organism: Homo sapiens
Source: Probes & Drugs

Targets (15):
- AXL (AXL receptor tyrosine kinase): inhibitor; biochemical pActivity 8.34
- FGFR1 (fibroblast growth factor receptor 1): inhibitor; biochemical pActivity 8.3
- FGFR2 (fibroblast growth factor receptor 2): inhibitor; drug target
- FGFR3 (fibroblast growth factor receptor 3): inhibitor; drug target
- FGFR4 (fibroblast growth factor receptor 4): inhibitor; drug target
- FLT1 (fms related receptor tyrosine kinase 1): inhibitor; biochemical pActivity 7.62
- FLT3 (fms related receptor tyrosine kinase 3): inhibitor; biochemical pActivity 9.1
- FLT4 (fms related receptor tyrosine kinase 4): inhibitor; biochemical pActivity 8.52
- KDR (kinase insert domain receptor): inhibitor; biochemical pActivity 8.5
- KIT (KIT proto-oncogene, receptor tyrosine kinase): inhibitor; biochemical pActivity 7.86
- MET (MET proto-oncogene, receptor tyrosine kinase): inhibitor; biochemical pActivity 6.33
- MST1R (macrophage stimulating 1 receptor): inhibitor; biochemical pActivity 6.91
- PDGFRA (platelet derived growth factor receptor alpha): inhibitor; biochemical pActivity 8.7
- PDGFRB (platelet derived growth factor receptor beta): inhibitor; biochemical pActivity 8.82
- TEK (TEK receptor tyrosine kinase): inhibitor; biochemical pActivity 6.57
